Organism: Rattus norvegicus
Source: Alliance of Genome Resources disease annotations
Evidence codes: IEA electronic annotation

Associated genes (1):
- Prickle1 (prickle planar cell polarity protein 1): implicated via orthology, IEA based on PRICKLE1 (Hsa), Prickle1 (Mmu)

Disease: progressive myoclonus epilepsy 1B
An Unverricht-Lundborg syndrome that has material basis in homozygous or compound heterozygous mutation in the PRICKLE1 gene on chromosome 12q12.
Identifier: DOID:0111448
Synonyms: Epilepsy, progressive myoclonic 1B; EPM1B; Pme with Ataxia; PRICKLE1-RELATED CONDITION; PRICKLE1-related progressive myoclonic epilepsy with ataxia; PRICKLE1-related progressive myoclonus epilepsy with ataxia
Parent terms: is a autosomal recessive disease; is a Unverricht-Lundborg syndrome; is a Ataxia
